# ovarian clear cell carcinoma

Organism: Rattus norvegicus
Source: Alliance of Genome Resources disease annotations
Evidence codes: IEA electronic annotation

An ovarian carcinoma that has material basis in cells with clear cytoplasm and glycogen secreting hob nail cells.

Associated genes (1):
- Arid1a (AT-rich interaction domain 1A): implicated via orthology, IEA based on ARID1A (Hsa)

Identifier: DOID:0050934
Parent terms: is a ovarian carcinoma
